kinetically
Homo sapiens, Harmonizome dataset GeneRIF Biological Term Annotations

Set type: biological term
Association: gene-biological term associations from literature-supported statements describing functions of genes
Measurement: association by literature curation

Genes (29):
- ANKRD27 (ankyrin repeat domain 27)
- AOX1 (aldehyde oxidase 1)
- APP (amyloid beta precursor protein)
- BLVRA (biliverdin reductase A)
- CACNA1A (calcium voltage-gated channel subunit alpha1 A)
- CAT (catalase)
- CD2 (CD2 molecule)
- CHAF1A (chromatin assembly factor 1 subunit A)
- CHCHD4 (coiled-coil-helix-coiled-coil-helix domain containing 4)
- F2 (coagulation factor II, thrombin)
- GFER (growth factor, augmenter of liver regeneration)
- GLA (galactosidase alpha)
- GSTP1 (glutathione S-transferase pi 1)
- IL7R (interleukin 7 receptor)
- PDGFA (platelet derived growth factor subunit A)
- PDGFB (platelet derived growth factor subunit B)
- PKLR (pyruvate kinase L/R)
- PPOX (protoporphyrinogen oxidase)
- PROC (protein C, inactivator of coagulation factors Va and VIIIa)
- RAB11A (RAB11A, member RAS oncogene family)
- RAB8A (RAB8A, member RAS oncogene family)
- RALA (RAS like proto-oncogene A)
- RALB (RAS like proto-oncogene B)
- REV1 (REV1 DNA directed polymerase)
- SNCA (synuclein alpha)
- TF (transferrin)
- THBD (thrombomodulin)
- UPF1 (UPF1 RNA helicase and ATPase)
- VAMP7 (vesicle associated membrane protein 7)
